# CTP synthase activity

Organism: Drosophila melanogaster
Source: Gene Ontology annotations
Aspect: molecular function
Evidence codes: IBA biological aspect of ancestor; IDA direct assay; IEA electronic annotation; ISS sequence or structural similarity

Catalysis of the reaction: ATP + UTP + glutamine + H20= ADP + phosphate + CTP + glutamate.

Genes annotated directly (1):
- Ctps (CTP synthase): enables, IDA PMID:31902586; IDA PMID:39173734; IEA; ISS; 1 more

Identifier: GO:0003883
Parent terms: is a ligase activity, forming carbon-nitrogen bonds
